# BEH3 (AT4G18890)

Organism: Arabidopsis thaliana
Source: AGRIS AtRegNet

DAP-seq targets, PMID 27203113 (787):
A/N-InvC, AAH, ABCB22, ABCC12, ABCC14, ABCD1, ABCG7, ABI4, ABI5, ABIL1, ABR1, ACDO1, ACS7, ADC2, ADT6, AFP3, AGL94, AGP10, AGP9, AHL18, AHL22, ALDH3H1, AOS, APC3, APG12B,
ARF16, ARF19, ARF6, ASL1, ASL15, AT1G01310, AT1G01670, AT1G02070, AT1G02210, AT1G02391, AT1G02650, AT1G02660, AT1G03610, AT1G04140, AT1G05310, AT1G05340, AT1G05835, AT1G07080, AT1G07280, AT1G07400, AT1G07500, AT1G07985, AT1G09260, AT1G09665, AT1G09870,
AT1G10410, AT1G12130, AT1G12250, AT1G12570, AT1G12630, AT1G14010, AT1G14330, AT1G14430, AT1G14580, AT1G14590, AT1G14950, AT1G15190, AT1G15330, AT1G15770, AT1G15810, AT1G18735, AT1G19310, AT1G19320, AT1G20990, AT1G21000, AT1G21490, AT1G21975, AT1G22060, AT1G24130, AT1G26240,
AT1G26795, AT1G27990, AT1G28540, AT1G29530, AT1G29785, AT1G29980, AT1G34160, AT1G42490, AT1G44820, AT1G45063, AT1G46554, AT1G47495, AT1G47610, AT1G47970, AT1G48095, AT1G48325, AT1G48820, AT1G50040, AT1G51990, AT1G52770, AT1G52942, AT1G53330, AT1G54870, AT1G55100, AT1G55360,
AT1G56130, AT1G59860, AT1G61780, AT1G62214, AT1G62510, AT1G62520, AT1G63040, AT1G63300, AT1G63720, AT1G64140, AT1G64142, AT1G64150, AT1G65570, AT1G65875, AT1G65920, AT1G66553, AT1G67010, AT1G68110, AT1G68470, AT1G68810, AT1G69030, AT1G69150, AT1G70220, AT1G70280, AT1G70880,
AT1G71080, AT1G72175, AT1G73170, AT1G73480, AT1G73885, AT1G75050, AT1G75388, AT1G75710, AT1G75800, AT1G76220, AT1G76360, AT1G76610, AT1G76620, AT1G76911, AT1G77250, AT1G77370, AT1G77682, AT1G77932, AT1G79100, AT1G80040, AT2G01008, AT2G01010, AT2G01023, AT2G02835, AT2G02870,
AT2G05030, AT2G05786, AT2G07880, AT2G12190, AT2G14700, AT2G14800, AT2G14840, AT2G14850, AT2G14878, AT2G15012, AT2G16240, AT2G17360, AT2G18220, AT2G18540, AT2G19180, AT2G19806, AT2G20330, AT2G20350, AT2G22790, AT2G25697, AT2G26160, AT2G27160, AT2G27310, AT2G27940, AT2G28270,
AT2G28790, AT2G29170, AT2G29500, AT2G30766, AT2G31010, AT2G32150, AT2G33847, AT2G35820, AT2G36090, AT2G36410, AT2G37880, AT2G38240, AT2G38390, AT2G38820, AT2G38905, AT2G38970, AT2G39170, AT2G39860, AT2G41312, AT2G41800, AT2G42040, AT2G42640, AT2G42750, AT2G42920, AT2G42950,
AT2G43140, AT2G43390, AT2G44390, AT2G44660, AT2G44920, AT2G45360, AT2G45685, AT2G46360, AT2G47150, AT2G47350, AT2G47560, AT3G01345, AT3G01513, AT3G01570, AT3G02480, AT3G03626, AT3G04650, AT3G05500, AT3G06390, AT3G06780, AT3G06895, AT3G07030, AT3G07250, AT3G07690, AT3G08640,
AT3G08762, AT3G09000, AT3G09570, AT3G09595, AT3G11420, AT3G11490, AT3G11580, AT3G11770, AT3G13130, AT3G13180, AT3G13190, AT3G13510, AT3G13610, AT3G14330, AT3G14880, AT3G14970, AT3G15280, AT3G15310, AT3G15350, AT3G15357, AT3G16350, AT3G17100, AT3G18215, AT3G18620, AT3G18870,
AT3G19274, AT3G19310, AT3G19390, AT3G19500, AT3G19690, AT3G21320, AT3G22410, AT3G22510, AT3G23085, AT3G24390, AT3G24927, AT3G27400, AT3G27590, AT3G27970, AT3G28650, AT3G29110, AT3G29170, AT3G30170, AT3G30380, AT3G30814, AT3G31023, AT3G33055, AT3G33058, AT3G41761, AT3G41979,
AT3G43654, AT3G44100, AT3G44610, AT3G44704, AT3G44713, AT3G44716, AT3G47543, AT3G48070, AT3G48230, AT3G48240, AT3G48660, AT3G49810, AT3G50340, AT3G50665, AT3G50751, AT3G51760, AT3G52440, AT3G53270, AT3G54460, AT3G54760, AT3G56275, AT3G57010, AT3G57620, AT3G58640, AT3G59500,
AT3G59765, AT3G60090, AT3G60340, AT3G60680, AT3G60690, AT3G60760, AT3G60780, AT3G62570, AT3G63210, AT4G01245, AT4G01671, AT4G02090, AT4G02360, AT4G03090, AT4G03965, AT4G06700, AT4G06710, AT4G08490, AT4G11810, AT4G12160, AT4G12290, AT4G12432, AT4G14300, AT4G15450, AT4G15620,
AT4G15700, AT4G16140, AT4G16146, AT4G16500, AT4G16660, AT4G16770, AT4G16970, AT4G17350, AT4G17440, AT4G17560, AT4G17720, AT4G17800, AT4G17940, AT4G18230, AT4G18255, AT4G18680, AT4G18950, AT4G19500, AT4G20310, AT4G20820, AT4G21020, AT4G21437, AT4G22180, AT4G22490, AT4G22560,
AT4G22592, AT4G22980, AT4G24140, AT4G25620, AT4G25780, AT4G26210, AT4G27270, AT4G27415, AT4G29090, AT4G29200, AT4G29420, AT4G32080, AT4G32090, AT4G32290, AT4G32480, AT4G32920, AT4G33100, AT4G33467, AT4G33800, AT4G33970, AT4G34540, AT4G35510, AT4G36370, AT4G37250, AT4G37420,
AT4G37620, AT4G37850, AT4G38350, AT4G39790, AT5G01280, AT5G02730, AT5G03140, AT5G03370, AT5G03660, AT5G03995, AT5G05250, AT5G05480, AT5G05790, AT5G05965, AT5G06980, AT5G07030, AT5G07310, AT5G07730, AT5G07810, AT5G08240, AT5G09240, AT5G10060, AT5G10278, AT5G10504, AT5G10770,
AT5G11620, AT5G12043, AT5G14011, AT5G14700, AT5G15265, AT5G16120, AT5G16140, AT5G16800, AT5G18200, AT5G18320, AT5G18590, AT5G19810, AT5G20670, AT5G21100, AT5G21110, AT5G22580, AT5G23170, AT5G23470, AT5G24100, AT5G24750, AT5G25754, AT5G25790, AT5G31804, AT5G33399, AT5G33406,
AT5G36293, AT5G38400, AT5G38960, AT5G38975, AT5G42620, AT5G42960, AT5G43410, AT5G44830, AT5G45220, AT5G47050, AT5G47225, AT5G47510, AT5G47610, AT5G51670, AT5G51950, AT5G53010, AT5G53588, AT5G53590, AT5G54530, AT5G55180, AT5G56100, AT5G56200, AT5G57060, AT5G57181, AT5G57391,
AT5G57625, AT5G57785, AT5G60000, AT5G60680, AT5G61997, AT5G62910, AT5G63130, AT5G64640, AT5G64710, AT5G65300, AT5G66080, AT5G66590, AT5G66985, AT5G67020, AT5G67290, ATAF1, ATAF2, ATE1, ATG12A, ATGSTF13, ATMAK3, ATOEP16-2, AtS40-3, AUD1, BAG7,
BAM1, BAT5, BBX14, BCAT-2, BEE1, BEH2, BGAL3, BIM2, BLH4, BOP1, BRG3, BTI3, BTS, BUG22, bZIP44, bZIP75, CAC3, CAT6, CBL1, CBL9, CH1, CIB1, CID7, CKI1, CKX5,
CKX7, CLC-B, CLS, COL3, COL4, CRC, CRF2, CSLD4, CSLG1, CSLG2, CSLG3, CSY3, CUC3, CYCD3;3, cycp3;1, CYCP3;2, CYP702A8, CYP715A1, CYP78A6, CYP78A8, CYP79B3, CYP81F4, CYP86A7, CYP94D1, CYP96A1,
CYP96A15, DAW1, DDF1, DES-1-LIKE, DET2, DFL1, DML2, DMR6, DND1, EDA6, EDM2, ELF5A-3, EMB2279, EMB3126, EPF2, ERF-1, ERF10, ERF12, ERF2, ERF4, ERF8, ESC, ESE1, ESK1, EXO70F1,
EXPA12, EXPA8, FAP1, FBA1, FBA2, FBH3, FBW2, FD4, FEI1, FEI2, FEZ, FHL, FLP1, FT, FUS3, GA20OX1, GA3OX1, GA3OX2, GATA12, GATA2, GAUT7, GBF1, GH9C2, GLP10, GLP7,
GLR2.4, GolS2, GPAT7, GRI, GRP2B, GT72B1, HA1, HAT2, HB-2, HB4, HB5, HBT, HCF106, HRB1, HSL2, Hsp70b, HVA22A, HXK1, IAA20, IAA7, ICK3, IDL2, IDL3, ITPK1, KIN2,
KUF1, KUP10, KUP6, LBD11, LBD20, LBD31, LBD42, LCD1, LCR19, LCR5, LCR58, LCR68, LCR80, LGT8, LOG6, LSH1, LSH10, LSH6, LSH9, LYK4, M10, M17, MAKR1, MAP70-2, MGP,
MIPS1, MIR164b, MIR164c, MIR396b, MIR777, MIR823, MIR858a, MIR867, MPK9, MS1, MYB108, MYB112, MYB113, MYB117, MYB12, MYB52, MYB56, MYB70, MYB74, MYB85, NAC032, NAC047, NAC102, NAC103, NAC3,
NAP1;4, NCED2, NCED6, NHX1, NodGS, NPR4, NPX1, NRT1.7, NST-K1, NUC, NUDX14, NUDX19, OPT3, ORTHL, PAB1, PAKRP1, PCK1, PCK2, PDF2.1, PDIL1-3, PDLP7, PDS1, PEI1, PGR5, PGSIP5,
PHO2, PHS1, PHT1;7, PIP5K2, PLAT3, PLP8, PME61, PMR5, PP2-A11, PP2-B14, PP2-B15, PR1, PUB18, PUB26, PUB29, PYL2, PYL3, PYL5, PYL6, RABA5E, RABG1, RAD23A, RAD23C, RAD5, RALFL21,
RbcX1, RGP2, RING, RKD5, RNEE/G, RPL23AA, RPS9, RPT1A, RRF, RSH3, RTFL1, RTFL16, RTFL18, RTFL8, SAUR36, scpl16, SD3, SDH2-3, SDN2, SDS, SFH12, SGR5, SHOT1, SHR, SHT,
SIR, SKP2B, SLAH2, SLD2, smB, SMO2-1, SMO2-2, SOB3, SP1L4, SPDS1, SPIK, SPL, SPPL4, SPS1F, SQE3, SRF4, SRF5, SSL2, SSL4, STE14A, STZ, SUA, SWEET12, SWI1, SWN,
SYP52, TCP15, TEL1, TOPP3, TOPP7, TPPF, TPPG, TPPI, TPR15, TRM25, TRP1, TRX5, TT10, TT12, TXND9, U3B, UBC10, UBC18, UBP6, UCNL, UGT73B4, UGT75B1, UGT75B2, UMAMIT13, UVI4-LIKE,
UVR8, VHA-E3, VIM1, VIM3, VIM5, WIN2, WOX4, WRI4, WRKY27, WSIP2, ZFP5, ZIP5
